decreased meiotic recombination at cis-acting homologous chromosome pairing region
Schizosaccharomyces pombe, PomBase single-locus phenotype annotations

A cellular process phenotype in which the occurrence of reciprocal meiotic recombination at a cis-acting homologous chromosome pairing region such as the sme2 locus is decreased.

Identifier: FYPO:0003060
Synonyms: reduced meiotic recombination at cis-acting homologous chromosome pairing region
Parent terms: is a decreased meiotic recombination

Genes whose perturbation gives this phenotype (1):
- sme2 (ncRNA): sme2deltaA (partial_nucleotide_deletion, Not assayed or wild type, microscopy) PMID:22582262
